Compounds and their targets, Probes & Drugs
Organism: Homo sapiens

PD195337: MR1 (activator; covalent)
PD195338: MR1 (activator; covalent)
PD076991: MR1 (covalent)
PD194223: MR1 (covalent)
Acetyl-6-formylpterin: MR1 (inhibitor; covalent)
Funalenone: MRAY (biochemical pActivity 4.27); MURG (biochemical pActivity 4.27)
Tunicamycin: MRAY (biochemical pActivity 6.53)
CAPURAMYCIN: MRAY (biochemical pActivity 7.75)
MURAMYCIN D2: MRAY (biochemical pActivity 8.0)
LTV17: MRCA (cellular pActivity 7.52)
PD195515: MRCA (inhibitor; covalent)
CENTA: MRCB (inhibitor; covalent)
PD195290: MRDA (inhibitor; covalent)
MIRIN: MRE11 (biochemical pActivity 4.55)
PFM03: MRE11 (cellular pActivity 4.4)
PFM01: MRE11 (cellular pActivity 4.44)
MU1409: MRE11 (cellular pActivity 4.92); FEN1 (cellular pActivity 4.62)
PD079103: MRGPRX1 (biochemical pActivity 6.1)
ML382: MRGPRX1 (cellular pActivity 6.91)
ERAS-5024: MRGPRX2 (agonist; biochemical pActivity 5.38); KRAS (inhibitor; biochemical pActivity 8.74; cellular pActivity 8.68)
compound 48/80: MRGPRX2 (agonist; biochemical pActivity 5.74)
compound 2 [PMID: 19230660]: MRGPRX2 (agonist; biochemical pActivity 6.5)
THEBAINE: MRGPRX2 (biochemical pActivity 4.54); OPRM1 (partial agonist; biochemical pActivity 5.25; cellular pActivity 5.19)
PD166873: MRGPRX2 (biochemical pActivity 4.66)
PD017203: MRGPRX2 (biochemical pActivity 4.8); OPRM1
NORCODEINE: MRGPRX2 (biochemical pActivity 4.8; cellular pActivity 4.79)
HTL22562: MRGPRX2 (biochemical pActivity 6.05); CALCRL (antagonist; biochemical pActivity 10.5; cellular pActivity 10.5); RAMP1 (antagonist; biochemical pActivity 10.5; cellular pActivity 10.5)
CST-14 (mouse, rat): MRGPRX2 (biochemical pActivity 6.85; cellular pActivity 6.61)
CL-243214: MRGPRX2 (biochemical pActivity 7.42)
ZINC49534341: MRGPRX2 (biochemical pActivity 7.49)
MrgprX2 antagonist-5: MRGPRX2 (biochemical pActivity 7.5)
ICATIBANT: MRGPRX2 (cellular pActivity 4.55); BDKRB2 (antagonist; biochemical pActivity 9.07; cellular pActivity 9.96; drug target)
MORPHINE GLUCURONIDE: MRGPRX2 (cellular pActivity 4.72); OPRM1 (agonist; biochemical pActivity 7.89; cellular pActivity 7.2)
Mastoparan (trifluoroacetate salt): MRGPRX2 (cellular pActivity 4.93)
BAM (8-22): MRGPRX2 (cellular pActivity 5.0); MRGPRX1 (agonist; biochemical pActivity 7.74; cellular pActivity 7.3)
SINOMENINE: MRGPRX2 (cellular pActivity 5.34)
PAMP-12(human, porcine): MRGPRX2 (cellular pActivity 6.18)
MRGPRX2 antagonist 17: MRGPRX2 (cellular pActivity 8.6)
PD241438: MRGPRX4 (cellular pActivity 6.0)
PD241454: MRGPRX4 (cellular pActivity 6.0)
